Cell type: myelinating glial cell, trachea
Species: Homo sapiens
Database: Human Reference Atlas ASCT+B tables
Located in: pulmonary nerve plexus
Organ: trachea

Gene markers (2):
- MLIP (muscular LMNA interacting protein)
- CTNNA3 (catenin alpha 3)
